IRE1-mediated unfolded protein response
Homo sapiens, Harmonizome dataset GO Biological Process Annotations 2025

Link: http://amigo.geneontology.org/amigo/term/GO:0036498
Set type: biological process
Association: gene-biological process associations from curated gene annotations
Measurement: association by literature curation

Genes (7):
XBP1, ERN1, VAPB, DNAJC10, PARP16, ERN2, PTPN1
